Organism: Mus musculus
Source: Gene Ontology annotations
Aspect: cellular component
Evidence codes: IBA biological aspect of ancestor; IEA electronic annotation; ISO sequence orthology; ISS sequence or structural similarity

Genes annotated directly (4):
- Bckdhb (branched chain ketoacid dehydrogenase E1, beta polypeptide): part of, ISS; IBA; IEA; ISO
- Bckdha (branched chain ketoacid dehydrogenase E1, alpha polypeptide): part of, ISS; IBA; ISO
- Dld (dihydrolipoamide dehydrogenase): part of, IEA; ISO
- Dbt (dihydrolipoamide branched chain transacylase E2): part of, ISS; IBA; IEA; ISO

GO term: branched-chain alpha-ketoacid dehydrogenase complex
A multi-enzyme complex that catalyzes the oxidative decarboxylation of branched-chain alpha-ketoacids derived from L-leucine, L-isoleucine, and L-valine to branched-chain acyl-CoAs. The complex comprises multiple copies of three enzymes referred to as E1, E2 and E3: branched-chain alpha-ketoacid dehydrogenase (E1, a heterotetramer of two alpha and two beta subunits), dihydrolipoyl transacylase (E2), and dihydrolipoamide dehydrogenase (E3). Additional proteins may also be present.
Identifier: GO:0160157
Synonyms: BCKD complex; BKDH complex
Parent terms: is a alpha-ketoacid dehydrogenase complex; is a transferase complex
